# Nuclear Pore

Organism: Mus musculus
Source: miEAA, miRWalk Organs mature

microRNAs (2):
mmu-miR-23a-3p, mmu-miR-23b-3p
